Set: PMC7866155 F1
Species: Homo sapiens
Database: Enrichr library PFOCR Pathways 2023
Study: PMC7866155
Set type: genes read from a pathway figure of a published paper
Resource: https://pfocr.wikipathways.org/

Genes (11):
- NODAL (nodal growth differentiation factor)
- TP53 (tumor protein p53)
- PIK3R1 (phosphoinositide-3-kinase regulatory subunit 1)
- MDM4 (MDM4 regulator of p53)
- MDM2 (MDM2 proto-oncogene)
- PIK3R2 (phosphoinositide-3-kinase regulatory subunit 2)
- PTEN (phosphatase and tensin homolog)
- PIK3CA (phosphatidylinositol-4,5-bisphosphate 3-kinase catalytic subunit alpha)
- BCL2 (BCL2 apoptosis regulator)
- CDK4 (cyclin dependent kinase 4)
- CDK6 (cyclin dependent kinase 6)
